Gene set: 3',5'-cyclic-nucleotide phosphodiesterase activity (GO:0004114)
Species: Caenorhabditis elegans
Database: WormEnrichr library GO Molecular Function AutoRIF Predicted zscore
Set type: genes predicted for the term from their co-expression with genes already linked to it

Genes (200):
aat-5, abts-3, acy-2, aex-3, aexr-3, amt-3, apt-9, arcp-1, avr-14, bug-1, C03H5.6, C26D10.6, cab-1, cah-6, cal-4, camt-1, ccb-1, cdka-1, ceh-18, cest-19, cha-1, cho-1, ckr-2, clh-2, clip-1,
cmk-1, cpna-5, daf-37, daf-5, dgk-1, dgk-3, dgk-5, DH11.5, dmsr-1, dmsr-8, dop-2, dop-3, dop-5, drn-1, dyn-1, eat-4, egl-2, egl-21, egl-8, exp-2, F10E7.9, F20D6.8, F21D12.3, F28E10.1, F32B5.7,
F54G2.1, F57C7.4, flp-1, flp-9, frm-8, frpr-9, gar-1, gar-2, gbb-1, gbb-2, gfrl-1, glb-25, glc-3, glr-5, gpa-7, gpcp-1, gpr-158, H10E21.5, H11E01.3, hif-1, ida-1, ilcr-1, inx-1, jip-1, jnk-1,
K02F2.5, K05F1.6, K09E4.4, kcc-2, kcnl-1, kcnl-3, kin-1, kin-29, klp-4, kvs-3, lec-3, lev-10, lgc-39, lgc-56, lgc-58, lge-1, lim-9, lron-5, madd-4, marc-5, mec-1, mec-18, mfsd-6, mgl-3, mpz-1,
nca-2, ncx-4, nep-11, nep-21, nep-26, nhr-1, nlp-13, nlp-14, nlp-18, nlp-99, npr-16, npr-18, npr-2, npr-28, npr-29, npr-7, nrsn-1, nrx-1, nssp-70, olrn-1, pde-1, pde-4, pdf-1, pdfr-1, pghm-1,
pitp-1, plc-1, pll-1, prhg-1, ptl-1, qui-1, R13H7.2, rab-3, rbf-1, rga-6, rgs-6, rhgf-1, rimb-1, rpy-1, sbt-1, scd-2, seb-3, shk-1, shl-1, sipa-1, slo-1, slo-2, snet-1, snt-1, snt-4,
sol-1, srsy-2, sul-2, syd-1, T06G6.3, T09B9.3, T12A7.2, T27A10.2, T28D6.5, tag-180, tax-6, tbc-16, tbc-8, tmc-1, tmem-132, tom-1, tpa-1, tpan-1, trk-1, twk-17, twk-43, tyra-3, ubc-17, unc-1, unc-10,
unc-103, unc-104, unc-13, unc-14, unc-17, unc-18, unc-2, unc-25, unc-36, unc-41, unc-43, unc-49, unc-58, unc-7, unc-77, unc-79, unc-80, unc-9, VM106R.1, W05F2.7, W05H12.1, xbx-5, ZC443.4, ZC581.9, ZK265.7
